# PMC8660849-41598 2021 3027 MOESM13 ESM.xlsx-Down GS excl-Supplementary Table 2 Differentially Expressed Genes In STAD Subtypes

Organism: Homo sapiens
Source: Enrichr library Rummagene signatures
Set type: gene sets mined from supplementary tables of open-access papers
Resource: https://rummagene.com/

Labelled down (241):
AAMP, ABCB6, ABCD3, ABHD12, ABHD3, ACAT2, AGPAT2, ALAS1, ALDOA, ALG14, ALKBH3, ANO8, ANXA3, AP1M2, ARF5, ARFIP2, ARHGEF16, ASL, ATP5F1B, ATP5F1C, ATP5IF1, ATP5MF, ATP5PD, ATP6V1G1, AURKAIP1,
B3GNT3, BAK1, BCAT2, BSPRY, CAMSAP3, CASP3, CC2D1A, CCNC, CD320, CDC50B, CDK18, CENPV, CEP70, CFL1, CHMP1A, CHPT1, CIAO2B, CNKSR1, COA8, CORO2A, COX5A, COX7A2L, CRELD2, CYC1, CYP2S1,
DCXR, DERA, DHRS13, DNPH1, EBP, ECHS1, EHF, EHHADH, EMC6, EMC9, ENDOG, EPHA2, ERG28, ESPL1, ESRP2, EXPH5, F2RL1, FAM135A, FDPS, FGFR3, FITM1, FOXA2, FOXQ1, FUT2, FUT2BP,
FXYD3, GATA6, GCAT, GCHFR, GCLM, GLO1, GMDS, GPR83, HMGCR, HSD11B2, HSDL2, ID2, IDH1, IFRD2, IFT43, IL10RB, IL22RA1, INSIG1, IRF6, ISCA2, ISOC2, JUP, KCNQ1, KCTD14, KDF1,
KMT5A, LDLR, LMAN2, LMNTD2, LPCAT3, LRRC24, LSM3, MACIR, MANF, MAPKAPK3, MCRIP2, MID1IP1, MMP15, MRPL14, MRPL23, MRPL40, MRPL41, MRPL46, MRPL49, MRPL52, MRPS11, MRPS18A, MRPS7, MSMB, MTERF1,
MTHFS, MZT2A, MZT2B, NDUFA10, NDUFA5, NDUFA8, NDUFB3, NDUFS6, NFKBIL1, NHSL3, NOXA1, NPAS2, NSDHL, ORMDL2, OVOL2, PANK1, PARD6A, PEX14, PEX7, PICK1, PIGS, PITHD1, PLEKHA7, PLP2, PLS1,
POLR2F, PPARG, PPCS, PPP1CA, PRDX1, PRELID2, PRKCZ, PRR15, PRSS1, PRSS16, PRSS2, PRSS3, PRSS3P2, PSMB6, QDPR, RAB25, RAB26, RAVER2, RBM47, RPL18, RPP25L, RPS10, RPS11, RPS6KB2, SDC1,
SDF2L1, SDHA, SDHAF4, SEC24C, SEMA3B, SF3B5, SHH, SIM2, SIRT7, SLC16A5, SLC25A10, SLC25A15, SLC31A1, SLC35B1, SLC35D2, SLC39A11, SLIRP, SMAGP, SMCO4, SMPDL3B, SNRNP25, SPCS1, SPHK2, SPIRE2, SRD5A1,
SRXN1, SSNA1, STARD10, STK24, STOX1, TAGLN2, TALDO1, TBC1D22B, TGFA, THAP7, TIGD3, TIMM8B, TJP3, TMC4, TMED4, TMEM11, TMEM222, TMEM45B, TMEM63B, TMPRSS2, TMUB1, TOB1, TRAF4, TRIM15, TXN,
UBALD2, UBB, UBL5, UQCC3, UQCRB, UQCRFS1, UQCRFS1P1, UQCRH, UQCRHL, USP46, VPS37B, VSIG10, ZDHHC12, ZDHHC13, ZFYVE19, ZNHIT1

Study: PMC8660849
